Human Exc L3-5 RORB RPRM
Homo sapiens, Enrichr library Allen Brain Atlas 10x scRNA 2021

Set type: marker genes of a cell type
Resource: https://portal.brain-map.org/

Up-regulated or higher (327):
SCN2B, UBE2V2, JTB, SUMO1, RAB14, LOC100130357, ALKBH5, UBE2N, TOMM6, RAB3A, NONO, EIF5, FIS1, TPT1, C1orf216, BEX5, RPSA, H1-10, PPIA, PNPLA8, MRFAP1, ZNF428, GRK2, RPL18, SRP68,
MT-ND3, MT-ND5, DYNC1LI1, SUMO2, WSB2, LAMTOR1, RAB40C, HDDC2, GABARAPL2, COPS3, MRPL19, LOC105373179, IPO7, TERF2IP, SUMO3, SELENOK, ATP5MC2, ATMIN, ATF4, CTBP1, ATP5F1B, ARLN, PTPA, NEUROD6, MIEN1,
PTGES3, ABHD17A, NT5C3B, CBX7, CHGA, ZMAT3, ENOPH1, MCUR1, ANKRD40, MAT2B, KLHL11, WBP2, ANXA6, MZT1, TOLLIP, ATP6V1E1, HNRNPK, SLC25A3, CTDNEP1, MRFAP1L1, NAP1L5, MRPL35, MKX, FEZ1, RETREG2,
LIN7C, ATP5MJ, RBM8A, LAPTM4A, RNF208, ERH, VPS35, EID1, TUFM, MARCKS, MAGEE1, UQCR10, MAMDC2, PIM3, CREG1, PA2G4, SAP18, ATP6V1D, CSNK2B, AP2S1, ENSA, RPL13, KLC2, MAPK8IP2, RPL22,
LAMTOR5, PFN2, RAB5C, PTMA, FKBP8, SNCB, FAM217B, FAM3C, BCL7B, RTL8C, TSPYL1, SLC25A4, LINC01106, SERBP1, TUSC2, DHPS, DAZAP2, GDI1, PDXP, STUB1, TAF6, ARF3, FXYD7, PCBP1, CXXC5,
MSL3, TMEM160, PIGX, CFL2, DDX3X, PDZD4, TRAPPC1, WDR82, NDUFB2, MARF1, EIF1B, TSPYL4, FLOT1, SRP14, UBE2Q1, MOAP1, SNU13, FAM131B, MPC2, TPPP, TRMT112, TSC22D3, ATXN7L3B, SRSF8, TMEM183A,
NAP1L3, IP6K1, EGR1, NFYB, C1QBP, RMND5A, PDAP1, TMEM230, SLC25A5, LSM6, LY6E, LDHA, FJX1, FKBP4, TPTE2P1, STRAP, NDUFB3, NGRN, CDIPT, UBE2D4, EMC4, DYNLRB1, RPL11, GNG3, STX1B,
BRI3, BABAM1, DRAP1, NAB1, SSB, FAM168B, ELOB, PURA, TRIR, NDUFA1, ATP6V1F, ZNF25, COPRS, C19orf53, PFDN2, SLU7, TMA7, TMSB10, COPG1, PRRT1, FBXO45, CTSD, NHP2, LAMTOR3, TCP1,
RPS25, GSK3A, FAM163B, ATN1, KRAS, ATP6AP2, MTMR9, DMTN, RAB11B, IFIT1, ARF1, LDHB, MDH2, HPCA, RNF187, DDT, HMGB1, CFL1, SPCS2, SPRYD3, PRPF8, ARCN1, RPL8, ARF5, HNRNPA0,
NUDC, IGIP, MT-ND2, EIF1AX, WDR83OS, MRPL34, SSU72, H2AZ1, CHMP4B, GET1, GABARAPL1, CNRIP1, PHAX, SMYD2, LDOC1, UBE2M, VMA22, BAIAP2L1, RPS5, PRPF19, USF2, CREBL2, COPS7A, WDR47, SNX3,
RAN, TMEM167B, CLCN4, BTF3, FAM89B, HEXIM1, RPRM, SOD1, SERP2, TCEAL8, GNAZ, COX7C, SLC9A6, CHASERR, PRELID1, VDAC1, CHMP5, ASPNAT, HDGF, ITPK1, RFPL1S, BANF1, PFKP, RPS13, COPZ1,
TOMM5, PAIP2, DIRAS1, KCNA2, AHSA1, TUBB3, CISD2, PURB, BNIP3L, CAB39L, RANBP1, ANAPC11, MCRIP1, GRINA, CBX6, RSL24D1, EEF2, JUND, TRIM23, LINC00641, PRDX3, TRAPPC5, UBE2QL1, ATP5MC3, KLHDC3,
CCT7, RSL1D1, COX6A1, PPP1R3F, RAD23A, CAPNS1, SRP9, RRAGA, UBC, RNF41, EIF4G2, RPL10, ADAR, NRBP1, RAC1, EIF2S3, SMIM13, MFN2, TPRG1L, NDUFAF4, YIPF3, EIF4H, PARK7, CEND1, MRPL18,
SBDS, RPS4X

Down-regulated or lower (12):
- NFIB (nuclear factor I B)
- DAPK1 (death associated protein kinase 1)
- INPP4B (inositol polyphosphate-4-phosphatase type II B)
- TMEM108 (transmembrane protein 108)
- NTM (neurotrimin)
- PDE8B (phosphodiesterase 8B)
- PRKCA (protein kinase C alpha)
- GALNT18 (polypeptide N-acetylgalactosaminyltransferase 18)
- ABHD2 (abhydrolase domain containing 2, acylglycerol lipase)
- KIAA1217 (KIAA1217)
- DAB1 (DAB adaptor protein 1)
- CSMD2 (CUB and Sushi multiple domains 2)
